Organism: Homo sapiens
Source: ChEA3 tissue library, skin
Content: genes co-expressed with the factor in samples of this tissue

Co-expressed genes (300):
MAF, BCL11B, ITM2B, AADACL2, LRATD1, HIPK1, GATM, HAL, AXIN2, RNF149, NMNAT3, SLC28A3, MPP7, NECTIN4, PDCD4, AC025335.1, ID4, GLTP, ZNF273, CLDN8, BPIFC, PLA2G4D, KLF5, PROM2, PHYHIPL,
ENDOU, TET3, PERP, PPP4R3A, OTUD7A, OTUD1, EGR3, TPRG1, SH3BP2, CTNNBIP1, P2RY1, CPEB2, CD1A, NPY1R, AQP3, ETV3, NAB1, PCMTD1, PLEKHF2, H3-3A, RMND5A, NCCRP1, SIAH1, DAPL1, GRHL2,
CD9, LGALSL, CSTA, BTC, CLEC2A, GCH1, P2RY14, RP11-569G9.7, PIK3C2B, CLINT1, ARHGEF35, BMP7, CCDC152, NEBL, NMU, CLEC5A, FBXW7, KMT2E, WIF1, CH507-9B2.9, YPEL2, RAB14, ANO1, TTC22, RTN1,
TFAP2C, C5orf46, LRRC1, TNFRSF19, TUFT1, CD1E, VPS36, FAM135A, RP11-35D5.4, RAB3D, HOPX, LRIT2, CYP26B1, TMPRSS11GP, CSF2RB, ANGPTL5, XG, RAB6A, PTGDR, SLC19A2, KLRF2, ARAP2, NAP1L2, CLCN3, GIPC2,
RERGL, SH3RF2, AFTPH, MAP3K1, GPBP1L1, AFF1, ELOVL7, SERPINB13, HECA, TRA2A, GRIP1, CPEB3, PPP1R2, MAP4K5, XK, PCDHB4, KLF11, SLC15A1, CLPX, FOXQ1, DLX5, ELMOD1, NPTN, MKRN1, N4BP2L1,
BCL6, SH3D19, PARD6G, NHLH2, NIPAL1, PPP1R14C, RAB1A, EPPK1, PLEKHA1, EGLN1, DLG2, MPZL3, TUSC1, ANKRD46, SDR16C5, ZBTB43, BTBD16, KIF21A, PPM1L, YTHDC1, MAL2, PANK1, HOMER2, SLC22A3, SACK1C,
RETREG1, RNASE6, TMEM9B, DEFB1, DSG1, AUTS2, GLCCI1, REEP1, GSDMA, SLC49A4, KDM2B, GAN, KRT77, C11orf71, MRFAP1L1, SRSF2, OR7E28P, TANC1, NDFIP2, MBTD1, KLK1, ZC2HC1A, KLF8, UNC5CL, H3-3B,
ABLIM1, CDX4, TSPAN13, IL22RA2, RAB11A, CTD-2287O16.1, IL33, SELENOP, ARGLU1, TIAM1, FGFR2, ITM2A, GATA3, RALA, APCDD1, USP6, KL, IQANK1, LDLRAD3, RAB10, STK24, MYO6, POLR2M, XCR1, MREG,
ARL5A, SHTN1, DNAJB6, BCL11A, TNFRSF13C, ZNRF2, RORA, PCYT1A, LSM14A, UNC93A, FCER1A, RAI2, LCE5A, ZBTB18, DOCK9, YTHDF2, PROS1, FAM13C, ZFAND6, SPRY1, GALNT1, GJA1, CA13, HLF, WNT16,
CCL14, TMEM168, HOOK1, MFSD6, KCNJ1, CTD-2104P17.1, SPAG16, ANKRD62P1, UBE4B, PCDHB14, MEAF6, RIOX2, GAS1, CCDC6, ITPRID2, CNTD1, SS18L1, UBE2E2, TRIT1, TMEM65, CLEC2B, SLC22A5, SUCNR1, CDC37L1, IL20RA,
GABARAPL2, CDC42SE2, NUDT4, PPM1B, FOSL2, ATP6V1C2, PARD6B, GGTA1P, MYLK4, MUC15, PREPL, L3MBTL4, PRRC1, GNAI1, RP11-511I11.1, CAPZA3, LONRF1, CNTNAP3B, KPLCE, RNF11, CCL15-CCL14, PTGER3, MYLIP, CX3CR1, ZNF711,
HOOK3, YTHDF1, MYB, LY75, CLIP1, MMD, TSPAN8, LCE1E, YTHDC2, GTF2IP1, ETV7, ACADL, RAPGEF4, PRRG4, PCF11, GCA, FEM1B, GAL3ST4, ALG13, ABI1, CHP2, NFIB, RP11-452N17.1, TMEM100, ZBTB7C

Transcription factor: MAFB (MAF bZIP transcription factor B)
